GO term: calcium ion binding
Species: Xenopus tropicalis
Database: Gene Ontology annotations
Description: Binding to a calcium ion (Ca2+).
Identifier: GO:0005509
Parent terms: is a metal ion binding
Aspect: molecular function
Evidence codes: IBA biological aspect of ancestor; IEA electronic annotation; ISS sequence or structural similarity

Genes annotated directly (6):
- c2cd5 (C2 calcium-dependent domain containing 5): enables, ISS; IEA; IBA
- loxl2 (lysyl oxidase like 2): enables, ISS
- melk (maternal embryonic leucine zipper kinase): enables, ISS
- micu1 (mitochondrial calcium uptake 1): enables, IEA; ISS; IBA
- tesc (tescalcin): enables, IEA; ISS; IBA
- ttyh2 (tweety family member 2): enables, ISS

Genes annotated directly: enables, IEA (431):
tbc1d8, egfl6, cabp1, crtac1, ltbp1, cdhr2, thbs4, XB5750836, LOC101731401, matn4, LOC105946857, LOC101734529, ppp2r3b, anxa2, ehd2, prrg1, myl12b, anxa9, oit3, dgkb, cdh18, letm1, efcab8, LOC100497748, cdh4,
LOC100489479, f2, cblb, anxa10, pkd1l2, rhot2, fbn1, LOC100487093, rab11fip3, efemp2, pef1, anxa4, MGC89178, dll3, LOC100495047, LOC101734576, LOC100485160, tenm3, slc25a12, crb2, cdh12, LOC116411092, cetn3, LOC101732232, vwde,
fkbp10, tnnc2, LOC108646236, creld2, fbln2, heg1, mfge8, cdhr5, capn8.3, c1s, actn4, LOC101732121, anxa1, kash5, pcdh19, LOC100494786, pla2g12a, capn2, LOC116407811, ncan, cdh7, cdh13, cant1, man1a2, edem1,
rasgrp2, hgfac, LOC101733157, zzef1, pcdh11x, ppp2r3a, dag1, usp32, dlk1, ppef1, anxa1.3, LOC116408843, cracr2a, syt2, LOC100493539, LOC116407810, notch2, fbln7, thbs1, cdh19, slc25a23, adgre1.2, cdh16, rasef, capns2,
creld1, reps1, thbd, vwa2, LOC116407633, pros1, itsn2, LOC105946895, cabp4, LOC105946883, nid2, myl3, unc13c, celsr2, sell, gpd2, cbl, myl6, cdh26, padi2, calm1, nid1, LOC100492690, LOC116408745, npnt,
dner, cdh11, LOC100493285, megf8, f9, vldlr, calml4, efcab10, LOC100485552, cdh3, muc4l.2, wdr64l, clstn1, agrn, dchs2, tbc1d9, dll1, caln1, rhot1, ppp3r1, egf, capn14, thbs2, mmrn1, LOC100493445,
pls3, vwce, lrp1b, LOC116412400, LOC100496785, LOC100493106, egfl7, mgp, adgre5, matn3, pcdhgc4, lrrc74a, c3h12orf42, fkbp9, LOC100490910, anxa13, efcab7, muc4.2, fstl5, pdcd6, anxa11, pla2g12b, cep43, cdh17, LOC101732109,
rasgrp3, fstl4, tbc1d9b, plcb4, tpo, cdh1, itsn1, necab2, padi1, f10, epdr1, anxa7, cdh6, cracr2b, LOC101734705, myl4, ccbe1, notch1, fat1, LOC100485319, duox1, bcan, edil3, pcdh20, egfl8,
ehd4, LOC116407732, cdh2, megf6, efemp1, hmcn2, pcdhac2, myl9, pcdha5, pcdhga3, cd93, efcab5, actn3, bmp1, wdr49, rab44, stab2, LOC101731450, ryr3, capsl, dll4, rasgrp1, masp2, fras1, capn11,
cgref1, enpp2, matn1, LOC100493596, fat3, fbn3, prrg3, notch4, dlk2, plch1, eef2k, capn1, XB5844015, comp, f7, fbln1, necab1, edem2, caps2, lrp2, nell3, fat4, plcb1, pcdh9, LOC100495980,
LOC100493382, pkd1l3, smoc1, myl1, man1c1, edem3, LOC105946888, efcab14, nkd1, p4htm, s100a1, LOC101731041, LOC116407812, scube1, cdh20, susd1, pcdhga11, ret, efcab11, lrp4, plcd1, actn2, lrp8, slit2, sned1,
cblc, anxa3, plcd4, jag2, nox5, plcd3, lcp1, cdh8, LOC105946182, scube2, gas6, drc8, pamr1, LOC101730712, LOC100494953, notch3, ldlr, jag1, eps15, umodl1, dst, reps2, anxa5, matn2, pcdh10,
LOC108645833, egflam, LOC105945734, proc.2, LOC108646238, cdh15, pcdh7, nell1, unc13a, ltbp4, sulf2, cdh10, capn13, pcdha13, ninl, capn9, adgre2, duox2, masp1, clstn3, lpcat2, LOC100486867, cabp7, pcdhgb2, adgrl3,
macf1, ehd3, sulf1, cdh9, LOC101734729, necab3, pcdh12, LOC116408727, vcan, pcdh15, cdh23, LOC100497309, proc, cdh5, acan, ppef2, rasef2, bglap, caps, cabp2, fbn2, cdh24, LOC105946889, pcdh17, anxa6,
slc25a13, capn8, c1r, muc4, capn10l, nin, prkcsh, hspg2, LOC116410412, LOC105946884, rasgrp4, man1a1, efhb, tbc1d8b, mcfd2, svep1, plcb3, cubn, pcdha6, lrp1, cd248, clstn2, actn1, cdhr4, man1b1,
bglap2, cdh22, slit1, fkbp7, plch2, fbln5, mcc, anxa1.2, capn3, umod.3, dgka, slit3, plcg1, proz, celsr3, ltbp3, slc25a25, thbs3, adgrl4, pcdh8, LOC116406930, f12, crb1, LOC108647649, LOC116407767,
LOC116409533, LOC101731793, LOC100493274, eps15l1, dnah7, prrg4, ankef1, ehd1, hmcn1, LOC100490207, efcab6, LOC116408576, fkbp14, dchs1, pcdh1, syt1, sptan1, plcb2, prrg2, pcdh8l, pcdh8.2, pcdh18, LOC116407809, muc4l, cacna1e,
pls1, fat2, rab11fip4, pcdha8, LOC101734597, lpcat1

Genes annotated directly: enables, IEA; IBA (86):
- oc90 (otoconin 90)
- ocm4.6 (oncomodulin 4 gene 6)
- vsnl1 (visinin like 1)
- pla2g4f (phospholipase A2 group IVF)
- XB5856770 (uncharacterized XB5856770)
- ocm3 (oncomodulin 3)
- myl2 (myosin light chain 2)
- micu2 (mitochondrial calcium uptake 2)
- ncald (neurocalcin delta)
- dsg2 (desmoglein 2)
- micu3 (mitochondrial calcium uptake family member 3)
- kcnip3 (potassium voltage-gated channel interacting protein 3)
- calr3 (calreticulin 3)
- rcn2 (reticulocalbin 2)
- ocm4.3 (oncomodulin 4 gene 3)
- cib2 (calcium and integrin binding family member 2)
- nucb2 (nucleobindin 2)
- cib1 (calcium and integrin binding 1)
- guca1bl (guanylate cyclase activator 1B like)
- casq2 (calsequestrin 2)
- s100z (S100 calcium binding protein Z)
- pla2g1bl (phospholipase A2 group IB like)
- guca1a (guanylate cyclase activator 1A)
- dsc3 (desmocollin 3)
- pla2g2d (phospholipase A2 group IID)
- myl11 (myosin light chain 11)
- efhd1 (EF-hand domain family member D1)
- myl10 (myosin light chain 10)
- pla2g4a (phospholipase A2 group IVA)
- hpcal4 (hippocalcin like 4)
- celsr1 (cadherin EGF LAG seven-pass G-type receptor 1)
- pla2g2e (phospholipase A2 group IIE)
- cetn4 (centrin 4)
- calu (calumenin)
- nucb1 (nucleobindin 1)
- ncs1 (neuronal calcium sensor 1)
- dsg1 (desmoglein 1)
- calb1 (calbindin 1)
- mctp2 (multiple C2 domains, transmembrane 2)
- ccdc47 (coiled-coil domain containing 47)
- calb2 (calbindin 2)
- canx (calnexin)
- s100p (S100 calcium binding protein P)
- cdhr1 (cadherin related family member 1)
- hpca (hippocalcin)
- guca1b (guanylate cyclase activator 1B)
- efhd2 (EF-hand domain family member D2)
- ocm (oncomodulin)
- ocm4 (oncomodulin 4 gene 1)
- sri (sorcin)
- scgn (secretagogin, EF-hand calcium binding protein)
- spock2 (SPARC (osteonectin), cwcv and kazal like domains proteoglycan 2)
- calr (calreticulin)
- guca1al (guanylate cyclase activator 1A like)
- chp1 (calcineurin-like EF-hand protein 1)
- cetn2 (centrin 2)
- gca (grancalcin)
- s100a16 (S100 calcium binding protein A16)
- guca1c (guanylate cyclase activator 1C)
- pkd2 (polycystin 2, transient receptor potential cation channel)
- clxn (calaxin)
- s100a11 (S100 calcium binding protein A11)
- spock3 (SPARC (osteonectin), cwcv and kazal like domains proteoglycan 3)
- LOC116407702 (phospholipase A2-like)
- kcnip4 (Kv channel interacting protein 4)
- casq1 (calsequestrin 1)
- myl7 (myosin light chain 7)
- pkd2l1 (polycystic kidney disease 2-like 1)
- rcvrn (recoverin, gene 1)
- sdf4 (stromal cell derived factor 4)
- ocm4.5 (oncomodulin 4 gene 5)
- kcnip2 (Kv channel interacting protein 2)
- cdhr3 (cadherin related family member 3)
- pvalb (parvalbumin)
- ocm4.2 (oncomodulin 4 gene 2)
- rcn3 (reticulocalbin 3)
- pla2g1b (phospholipase A2 group IB)
- hpcal1 (hippocalcin-like 1)
- clgn (calmegin)
- rcvrn.2 (recoverin, gene 2)
- ocm4.4 (oncomodulin 4 gene 4)
- kcnip1 (Kv channel interacting protein 1)
- LOC100494223 (protein S100-B)
- cib3 (calcium and integrin binding family member 3)
- rcn1 (reticulocalbin 1)
- sparc (secreted protein, acidic, cysteine-rich (osteonectin))

Genes annotated directly: enables, IEA; ISS (4):
- nell2 (neural EGFL like 2)
- rgn (regucalcin)
- slc25a24 (solute carrier family 25 member 24)
- tnnc1 (troponin C1, slow skeletal and cardiac type)

Genes annotated directly: enables, IBA (33):
aif1l, aoah, casr, dhh, esyt1, esyt2, esyt3, ihh, itpr1, itpr2, itpr3, jmjd7-pla2g4b, LOC100379842, LOC100487148, LOC100493446, LOC100493597, LOC101730384, LOC101732649, LOC101732711, LOC105945363, LOC116407929, LOC116407959, LOC116407976, LOC116409673, LOC116409817,
LOC116411089, mctp1, otof, pla2g10, pla2g4d, shh, stim1, stim2
